Organism: Mus musculus
Source: Rat Genome Database disease ontology annotations
Evidence codes: IAGP association of genotype and phenotype; ISO sequence orthology

Genes annotated directly (2):
- Prpf8 (pre-mRNA processing factor 8): IAGP from MouseDO; ISO from CTD; ISO from OMIM; 1 more
- Crb1 (crumbs family member 1, photoreceptor morphogenesis associated): ISO from ClinVar PMID:16936081

Disease: retinitis pigmentosa 13
A retinitis pigmentosa that has material basis in mutations in the PRPF8 gene on chromosome 17p13.3.
Identifier: DOID:0110403
Synonyms: PRPF8-RELATED CONDITION; PRPF8-RELATED DISORDER; RP13
Parent terms: is a autosomal dominant disease; is a retinitis pigmentosa
